Organism: Saccharomyces cerevisiae
Source: YeastEnrichr library GO Molecular Function 2018
Set type: genes annotated to a Gene Ontology molecular function

Genes (37):
BRR2, DBP1, DBP10, DBP2, DBP3, DBP5, DBP6, DBP7, DBP8, DBP9, DED1, DHH1, DHR2, DRS1, ECM16, ECM32, FAL1, HAS1, HCA4, MAK5, MRH4, MSS116, MTR4, NAM7, PRP22,
PRP28, PRP43, ROK1, RRP3, SKI2, SLH1, SPB4, SPP382, SUB2, SUV3, TIF1, TIF2

Gene set: RNA helicase activity (GO:0003724)
